Organism: Homo sapiens
Source: ChEA3 tissue library, all tissues
Content: genes co-expressed with the factor in samples of this tissue

Co-expressed genes (300):
INTU, CCDC122, CFAP69, FRK, CCDC169, FBXO15, CLN5, RPAP2, HTN1, TIGD1, MIPOL1, SRD5A1, TMEM212, FAM228B, NOPCHAP1, ASB3, FAM241A, ADAM32, DDHD1, KCNV1, AP002962.1, CCDC125, TMEM182, ADAMTSL3, ZNF37A,
POTEC, ZC3H11D, KIAA1328, SPATA6L, NXNL2, ODF2L, ZNF471, ASPA, TEX9, WTIP, SULT1B1, FGF13, AL023806.1, FCRL5, ERVW-1, RP11-749H20.3, B4GALNT2, AKR1B15, SZT2, EPPIN, ZNF670-ZNF695, ACOT11, OLA1P3, KYNU, TCAF2,
SFT2D2, ATP9B, TRAPPC3L, MTRFR, NEDD4, ZSCAN30, ZNF37BP, SPTLC3, KCNE4, FSIP2, ATP10B, TPH2, AC008072.1, SHISA9, HELB, REXO1L1P, TMC2, WDPCP, IGFL4, INO80C, CYSLTR1, MYLK3, DYNAP, TOGARAM2, ASTN2,
MCF2L2, CYB5R5, BLOC1S6, TMEM45A, PCDHA4, HTN3, CCDC30, SCART1, LDHAL6CP, TEX35, RP11-455G16.1, CYB5R4, DNAJC10, EFCAB6, XRCC2, LHFPL5, MBD5, RP11-484L7.2, APOL4, PGBD2, HLA-L, RPS6KA5, RP11-536C10.3, UNC80, FTO,
RP11-124L9.2, GALR1, CYP46A1, RP11-153M7.3, EFHC1, ZNF445, MORC4, TTC7B, GSTO2, ZNF519, SHPRH, N4BP2L2, SLC35E3, WHAMMP3, HNRNPA1P54, ABCA9, CDKL5, POU5F2, MPV17L, RP11-453N18.1, FAM47E, RP5-1000K24.2, KPNA5, ANKRD36BP2, GLIPR1L2,
ZNF26, STK33, SLFN12L, LINC02898, ATXN3, C4orf36, CFAP54, EYS, MYORG, RP11-10O17.1, ASB4, ZNF506, RP11-307A17.2, OPHN1, TCTN1, XAF1, ZNF793, ZBTB8B, SAG, ROCK1P1, AGO3, EFCAB3, ORC4, PKD1L2, ARHGAP28,
DMAC2L, PLEKHA5, ZNF891, HTRA4, GPR137C, ABCC9, SLC9A4, CECR7, SMAD2, REL, RASEF, CAPS2, ALPK1, CNTNAP3B, ANKLE1, SHC4, CCDC144A, AP4S1, SLC22A25, TBC1D32, UTS2B, OR11A1, REV3L, HACE1, KCNMB1,
CFLAR, FAM221A, FER, CCDC171, ZDHHC15, FOXD4L5, PDE6A, MDM4, SLC14A2, BMS1P1, ZNF480, FOXL2NB, SUCLG2P4, ALG11, CSPG4P12, ARL17A, RP11-568K15.1, UGGT2, C2orf81, ABCA6, C4BPB, TTC34, ZNF382, GRAMD4P3, GNRHR2,
RP11-646I6.3, TRIM73, C2orf92, TFPI, OR7D2, IQCF3, PUS7L, EPB41L4A, PCSK5, PRDM7, KIAA2012, ZNF621, ANKEF1, ZNF431, EFCAB12, CA5A, CHST12, NPFFR1, ZBTB20, DNM1P51, DPY19L2P2, TMEM106B, TSLIG3C, KIR3DX1, RP11-47I22.4,
SLC27A5, AC024560.3, C15orf40, CTD-2554C21.2, WFDC1, HSD17B2, HLA-DQA1, SLC25A16, FAM111B, C12orf76, ZNF224, FGGY, KLRD1, DRC8, RP5-1063M23.3, CRYBB2P1, ZNF347, PRDM5, ACBD7, PPIAL4G, GK5, SBF2, ESRRAP2, FBXL2, TCF23,
LRIG2, FAM227A, PDE12, RP11-308D16.2, MAGI2, USP8, ZNF667, LINC00680, RP11-286N22.8, CAPZA2, CCDC144BP, CCDC90B, OR2A9P, LCLAT1, MON2, C12orf60, GPR155, L2HGDH, LECT2, BMS1P17, USP33, ANKRD36, ZKSCAN3, ZNF780A, RP11-526A4.1,
CYP3A5, RP11-402K9.1, TBC1D8B, CHMP1B2P, ZNF554, ZC3H6, HINFP, NAPG, RP11-407P18.1, TMEM213, SLC35A3, TCEANC2, SBSPON, HERC2P8, SPATA17, ZNF124, OPRD1, KCNJ5, HCAR1, GYG2P1, HERC2P5, CA5B, ZNF233, PCDHGA8, ZNF99

Transcription factor: ZNF280D (zinc finger protein 280D)
